Organism: Schizosaccharomyces pombe
Source: Gene Ontology annotations
Aspect: biological process
Evidence codes: IEA electronic annotation

Genes annotated directly (2):
- brf1 (transcription factor TFIIIB subunit Brf1): involved in, IEA
- sua7 (transcription factor TFIIB): involved in, IEA

Further genes annotated to more specific terms (15):
- bdp1 (transcription factor TFIIIB complex subunit Bdp1)
- ncb2 (transcription corepressor)
- rpa49 (DNA-directed RNA polymerase I complex subunit Rpa49)
- rrn11 (RNA polymerase I transcription factor subunit Rrn11)
- rrn7 (RNA polymerase I general transcription initiation factor subunit Rrn7)
- taf1 (histone acetyltransferase Taf1)
- taf11 (transcription factor TFIID complex subunit Taf11)
- taf12 (SAGA complex/transcription factor TFIID complex subunit A Taf12)
- taf13 (transcription factor TFIID complex subunit Taf13)
- taf4 (transcription factor TFIID complex subunit Taf4)
- taf6 (TATA-binding protein-associated factor TAF6)
- taf7 (transcription factor TFIID complex subunit Taf7)
- taf9 (SAGA complex/transcription factor TFIID complex subunit Taf9)
- tbp1 (TATA-binding protein)
- toa2 (transcription factor TFIIA complex small subunit toa2)

GO term: transcription preinitiation complex assembly
The formation of a large multiprotein-DNA complex that self-assembles on gene promoter through the sequential recruitment of the general initiation factors that compose the preinitiation complex (PIC). The PIC engages the RNA polymerase on its DNA template strand and sparks polymerization of the first few RNA nucleotides.
Identifier: GO:0070897
Synonyms: DNA-dependent transcriptional preinitiation complex assembly; DNA-templated transcriptional preinitiation complex assembly
Parent terms: is a protein-DNA complex assembly; part of DNA-templated transcription initiation
Child terms with annotated genes: RNA polymerase I preinitiation complex assembly (3); RNA polymerase II preinitiation complex assembly (11); RNA polymerase III preinitiation complex assembly (3)
